Organism: Homo sapiens
Source: Harmonizome dataset Rummagene Transcription Factor Associations 2026
Set type: transcription factor
Association: gene-transcription factor associations from automated text-mining of biomedical literature
Measurement: association by text-mining

Genes (22):
CLDN4 APLN HAPLN2 TMEM225B ASPG GABRE GDF10 ENDOU RAB38 FAM131C ACR COX6B2 LUZP4 RBM44 HES7 FAM228A CCDC78 GLDN HMCN2 RGS11 KCNJ1 TAF7L

Set: PMC11952327-media-1.pdf-26-NPAS1_NPAS1
Study: PMC11952327
